vulva cell fate specification variant
Caenorhabditis elegans, WormBase phenotype annotations

Any aberrancy in the processes that govern acquisition of vulval cell fates compared to control animals.

Identifier: WBPhenotype:0000220
Parent terms: is a cell fate specification variant; is a vulva development variant
Child terms with annotated genes: vulval cell induction variant (291); posterior reversed vulval lineage (13)

Genes whose perturbation gives this phenotype (32):
- alg-1 (Protein argonaute-1): (RNAi) WBPaper00026909
- apr-1 (Adenomatous polyposis coli protein;Adenomatous polyposis coli protein-related protein 1): (RNAi) WBPaper00003991
- apx-1 (Anterior pharynx in excess protein 1;Delta-like protein;EGF-like domain-containing protein): (RNAi) WBPaper00006450
- bar-1 (Beta-catenin/armadillo-related protein 1): (allele) WBPaper00003200
- C33D12.17 (ncRNA): (allele) WBPaper00032309
- ceh-20 (Homeobox protein ceh-20): (allele) WBPaper00028766; (RNAi) WBPaper00028766
- ceh-31 (Homeobox protein ceh-31): (allele) WBPaper00032309
- cki-1 (Cyclin-dependent kinase inhibitor 1): (RNAi) WBPaper00006209
- daf-16 (Forkhead box protein O): (allele) WBPaper00041930
- daf-2 (Insulin-like receptor subunit beta;Protein kinase domain-containing protein;receptor protein-tyrosine kinase): (RNAi) WBPaper00041495
- dsl-1 (Delta-like protein dsl-1): (RNAi) WBPaper00006450
- efl-1 (E2F/DP family winged-helix DNA-binding domain-containing protein): (RNAi) WBPaper00004998
- F31E3.2 (Putative serine/threonine-protein kinase F31E3.2): (RNAi) WBPaper00028766
- hda-1 (Histone deacetylase 1): (allele) WBPaper00043890; (RNAi) WBPaper00004998; (RNAi) WBPaper00043890
- lag-2 (Protein lag-2): (RNAi) WBPaper00006450
- let-23 (Receptor tyrosine-protein kinase let-23;receptor protein-tyrosine kinase): (allele) WBPaper00002375
- let-60 (Ras protein let-60): (allele) WBPaper00003200
- lin-1 (ETS domain-containing protein): (allele) WBPaper00003200
- lin-12 (lin-12/Notch intracellular domain): (allele) WBPaper00048649; (RNAi) WBPaper00006450
- lin-17 (Frizzled-4): (allele) WBPaper00024693
- lin-18 (Inactive tyrosine-protein kinase RYK): (allele) WBPaper00024693
- lin-22 (Helix-loop-helix protein lin-22): (allele) WBPaper00027764
- lin-29 (C2H2-type domain-containing protein;Zinc finger transcription factor lin-29): (allele) WB:WBVar00089529
- lin-31 (Protein lin-31): (allele) WBPaper00003200
- lin-33 (Ras-associating domain-containing protein): (allele) WB:WBVar00089916; (allele) WB:WBVar00089917
- lin-39 (Homeobox protein lin-39): (allele) WBPaper00028766
- osm-11 (Notch ligand osm-11): (allele) WBPaper00032102
- pst-1 (Adenosine 3'-phospho 5'-phosphosulfate transporter 1): (allele) WBPaper00036358
- R13H8.3 (ncRNA): (allele) WBPaper00041930
- R13H8.4 (ncRNA): (allele) WBPaper00041930
- R13H8.5 (ncRNA): (allele) WBPaper00041930
- R13H8.6: (allele) WBPaper00041930

Further genes annotated to more specific terms (275):
pfd-4, ZC247.1, cam-1, nol-58, zfp-3, elac-2, ref-1, rpn-12, lin-3, let-504, arl-5, adss-1, pkc-3, nfya-1, srf-9, lin-49, egl-43, lin-45, stu-3, nath-10, T23G7.2, rbr-2, ekl-4, pole-3, abc-1,
epi-1, par-2, usp-48, F59G1.10, arp-6, fbf-1, cpf-1, AH10.4, lon-2, H39E23.3, eya-1, hmg-1.2, spd-2, par-1, pop-1, nurf-1, pap-1, sptl-1, lin-36, isw-1, snr-1, F26E4.2, sod-1, mys-4, usp-46,
lin-40, snr-7, chp-1, cwn-1, ham-3, lin-15, ced-10, H39E23.2, ssb-1, puf-8, phf-15, mes-6, cfp-1, egl-20, mes-2, utx-1, C37F5.2, npa-1, ZC247.6, cbp-1, rom-1, sos-1, cye-1, dep-1, C32F10.4,
gei-4, bec-1, lin-52, uba-2, air-2, let-526, lin-15B, lin-41, lin-44, gfl-1, lst-4, mom-2, let-418, die-1, zfp-1, sur-7, cth-2, rsr-1, met-2, egl-15, srrt-1, fbf-2, let-19, ash-2, prp-8,
sur-2, wrt-7, stu-8, zhit-1, ZC247.2, ajm-1, gut-2, lin-24, zyg-1, mes-3, mdt-6, C47D12.2, mab-21, ubc-9, mig-5, AH10.10, asb-1, T27C4.7, F59G1.13, lin-4, T07E3.3, hpl-2, noah-1, dli-1, W05H5.2,
sop-3, pole-4, cdc-42, stu-15, wdr-5.1, pbrm-1, lst-2, rsp-6, lsy-12, sod-4, sin-3, rpn-10, W03G1.11, lin-13, gon-4, npr-1, lin-10, vav-1, F01G12.t1, snr-3, sumv-2, crn-2, chw-1, unc-73, trr-1,
Y57G11C.56, ceh-10, cki-2, polq-1, lin-35, rpb-11, F59G1.4, kin-19, mes-4, sumv-1, cog-1, glp-1, mpk-1, htz-1, vps-72, snr-4, ZK1127.3, lin-2, R06B9.7, gon-1, sdc-2, C09G4.4, nhr-25, ccar-1, F55A8.7,
M03C11.3, tftc-3, dcp-66, gtbp-1, elk-2, mrg-1, mys-1, rsp-1, rbm-28, mom-5, nono-1, sma-4, bub-1, gldi-8, rac-2, cdk-8, set-16, tftc-5, efl-2, sur-6, srf-8, lin-15A, eps-8, gld-1, cpsf-2,
par-3, met-1, lin-54, mig-14, F59G1.12, F22E12.3, dve-1, dpy-22, lin-61, wrt-4, ark-1, athp-2, pitr-1, sem-5, vab-8, pas-5, ada-2, fog-1, Y111B2A.34, nekl-2, pry-1, cpsf-4, cids-1, gon-2, lsm-4,
cids-2, mig-2, mog-4, lin-9, nhr-91, sel-2, dpy-30, unc-22, hecd-1, arx-5, lin-7, cam-2, din-1, tmem-17, cdt-2, nrd-1, hlh-2, hcf-1, zhit-3, lin-26, lin-11, cpf-2, snr-6, pash-1, rsr-2,
lin-53, srf-4, orc-2, smo-1, cpsf-1, dpl-1, lin-65, ZK632.9, mep-1, lin-25, lin-37, cnk-1, unc-64, sams-3, let-92, snr-5, K01G5.13, egl-18, C49A1.11, epc-1, mek-2, eff-1, apc-11, rbbp-5, snr-2
